# NONHSAG043792

Organism: Homo sapiens
Source: miEAA, NPInter precursor

microRNAs (2):
hsa-mir-194-2, hsa-mir-448
